Organism: Homo sapiens
Source: Harmonizome dataset GO Biological Process Annotations 2025
Set type: biological process
Association: gene-biological process associations from curated gene annotations
Measurement: association by literature curation

Genes (7):
- VAMP8 (vesicle associated membrane protein 8)
- STX17 (syntaxin 17)
- VMP1 (vacuole membrane protein 1)
- SNAP29 (synaptosome associated protein 29)
- CALM1 (calmodulin 1)
- ATG14 (autophagy related 14)
- ATP2A2 (ATPase sarcoplasmic/endoplasmic reticulum Ca2+ transporting 2)

Gene list: autophagosome membrane docking
Link: http://amigo.geneontology.org/amigo/term/GO:0016240
